ADNP (activity dependent neuroprotector homeobox)
Homo sapiens, ChEA3 tissue library, upper GI

Content: genes co-expressed with the factor in samples of this tissue

Co-expressed genes (300):
KPNB1, NONO, ITCH, CCDC187, SET, FOXRED2, ALYREF, MTA2, BZW1, ZNF572, TFAP2C, CAPRIN1, CDC42SE1, DDX6, SUMF2, FAM120A, PRPS2, ATP1A1, CS, AARS1, GANAB, PKDREJ, PPP3R1, HNRNPL, POM121,
LMNB1, EIF3C, EEF1A1P16, IARS1, UGGT1, IRF2BPL, CCT3, PAX7, IGF2BP3, CRYBA2, HNRNPK, EEF1A1P29, TRIM32, AC011290.5, VSTM5, EIF3FP3, BTBD16, MARCHF6, EMX1, GTF2IP4, SLC3A2, TMEM123, KIF3B, GTF2I, AHSA1,
ADAM17, RPN2, DDX3Y, SSTR5, SF3B3, VAV2, RP11-274B21.4, MMP14, PDIA3, TAF4, USF1, RP11-598P20.3, GNGT1, COL6A4P1, RP3-323B6.1, PTBP1, KRT74, ESPNL, SRSF6, RPS2P5, PFN1, ZC3HAV1, ISG15, TVP23C-CDRT4, ULBP3,
SLC35E1, NOTUM, NYAP1, CTNNB1, LGALS3BP, DHTKD1, EGFR, GEMIN8P4, RCC2, SCD, AC112229.1, KCNH4, COL17A1, ITGA6, RP11-146E13.5, ANXA2P1, ILF3, DHX33, PEDS1-UBE2V1, RPL5P27, KRT18P36, RP11-61N20.3, KCNJ5-AS1, PSME2P2, PCK2,
TRRAP, PMPCA, STARD7, EPX, TSSK6, DDB1, TEX19, RP11-500M8.7, VAX2, RP11-390G14.1, HMX1, HNRNPA1P59, ALG1L6P, HDGF, NSD2, UTP4, MYOF, RP11-540B6.2, WDR43, XRCC6, EEF1A1P8, UQCRC2, SLC7A5, ITIH6, CTD-3074O7.11,
POTEF, STIP1, RP11-577H5.5, HOXD11, RP11-989E6.13, B4GALT5, ZNF890P, SECTM1, RUSF1, YBX1, SLC16A1, IQGAP1, RP11-262H14.5, ZNF268, HNRNPAB, ELF4, SLC39A1, PWP2, EPHB4, ABHD17AP4, VOPP1, TMBIM6, FAM53A, HOXD13, RP11-179A10.2,
FTLP2, FOXM1, THAP12, SLC9A3P2, PSPHP1, RP11-641D5.1, CHD4, NEK2P4, IARS2, MT-CO1, ALX4, GRIN2D, NUP188, YWHAZP4, PABPC1, PRCP, PRKDC, SLC25A5P5, FERMT1, OAS3, IRX2-DT, RP11-435F17.1, CDH3, INHA, C1QL4,
RPRD1B, RP11-93O17.2, ZC3H7B, WARS1, STAT1, TLX1, EEF1A1P34, PSAT1, MTSS2, CANX, PPIAP9, PLS3, NOLC1, FAM199X, EIF4H, NR6A1, EN1, SLC44A1, TRIB3, AGPAT2, HOXC13, TPD52L2, FADS3, OR7C2, PPARA,
RP11-550F7.1, SLC7A8, LRRC8D, PKM, UCN2, GJA3, U2AF2, AVL9, PRPS1P2, PRNP, ELAC2, LRPPRC, RP11-85G20.1, GAPDHP65, GATA3, POLR2A, TIGD3, GNB2, XPOT, YWHAZ, GIGYF1, APP, DUSP5P1, RP11-5P18.10, MTMR8,
MBD6, MT-ND5, RP11-104D3.2, KRT9, RP5-961K14.1, HNRNPA3P12, ADGRG1, GTF3C4, RPL8, GOT2, KRT8P49, YWHAG, PADI3, GCNT4, XRCC6P2, YWHAZP2, NDUFS1, ACTBP11, ARPC1B, DR1, ICMT, ADAR, CCT5, CSE1L, LGI3,
RTL9, CD44, DDX60, EEF1A1P10, CAND1, RP11-240B13.2, HNRNPA1P26, IRAK1, PARL, MYO10, NUDT4B, NUDT4P2, AL021546.6, AC090945.1, RP11-630I5.1, LHX3, SEPTIN9, NECAB2, NUP214, AJUBA, RPL7A, HSPE1-MOB4, EIF4A1P10, CNOT1, AC018641.7,
EEF1A1P19, EEF2, MYOG, HOXD9, B4GALT1, APH1A, RP11-94D20.1, CARMIL1, MARS1, WNT7B, SNRPFP1, PHC3, NKX3-1, ZMPSTE24, GARS1, MCM7, DCD, CTSH, NHSL3, BAP1, TMEM106B, CTB-60B18.23, RPL4P1, ADIPOR2, HOXD12
